Organism: Sulfolobus acidocaldarius DSM 639
Source: iModulonDB, dataset modulome
Method: independent component analysis of an RNA expression compendium
Expression variance explained: 1.03%

Member genes:
- Saci_0304 (SACI_RS01485): hypothetical protein
- mtoX (SACI_RS01490): selenium-binding family protein [Function unknown]
- Saci_2151 (SACI_RS10405): sulfite exporter TauE/SafE family protein [Function unknown]
- Saci_2197 (SACI_RS10620): hypothetical protein
- ttuD (SACI_RS10625): sulfurtransferase [Inorganic ion transport and metabolism]
- uroM (SACI_RS10635): uroporphyrinogen-III C-methyltransferase [Coenzyme transport and metabolism]
- sir (SACI_RS10640): nitrite/sulfite reductase [Energy production and conversion]
- cysH_2 (SACI_RS10645): phosphoadenylyl-sulfate reductase, 5′-adenylylsulfate sulfotransferase 3 [Amino acid transport and metabolism]
- sat (SACI_RS10650): sulfate adenylyltransferase [Coenzyme transport and metabolism]
- Saci_2204 (SACI_RS10655): hypothetical protein

iModulon: sulfur-assimilation iModulon
Category: Amino Acid & Nucleotide Biosynthesis
